Gja1
Mus musculus, miEAA, NPInter mature

microRNAs (15):
- mmu-miR-323-3p
- mmu-miR-300-3p
- mmu-miR-93-3p
- mmu-miR-463-3p
- mmu-miR-99b-3p
- mmu-miR-582-3p
- mmu-miR-183-3p
- mmu-miR-126a-5p
- mmu-miR-216b-5p
- mmu-miR-148a-3p
- mmu-miR-224-5p
- mmu-miR-130b-3p
- mmu-miR-142a-3p
- mmu-miR-21a-3p
- mmu-miR-875-3p
